serotonin-gated cation-selective signaling pathway
Rattus norvegicus, Gene Ontology annotations

The series of molecular signals initiated by serotonin binding to a seratonin receptor on the surface of the target cell, followed by the movement of ions through a channel in the receptor complex. Ends with regulation of a downstream cellular process, e.g. transcription.

Identifier: GO:0140227
Synonyms: 5-HT-gated cation-selective signaling pathway; 5-HT-gated cation-selective signalling pathway; 5-hydroxytryptamine-gated cation-selective signaling pathway; 5-hydroxytryptamine-gated cation-selective signalling pathway; serotonin-gated cation-selective signalling pathway
Parent terms: is a serotonin receptor signaling pathway; is a ligand-gated ion channel signaling pathway
Aspect: biological process
Evidence codes: ISO sequence orthology

Genes annotated directly (2):
- Htr3a (5-hydroxytryptamine receptor 3A): involved in, ISO
- Htr3b (5-hydroxytryptamine receptor 3B): involved in, ISO
